Gene set: macrophage stimulatory lipopeptide 2
Species: Homo sapiens
Database: Harmonizome dataset CTD Gene-Chemical Interactions
Link: http://ctdbase.org/detail.go?type=chem&acc=C106335
Set type: chemical
Association: gene-chemical associations by manual literature curation
Measurement: association by literature curation

Genes (12):
- CXCL5 (C-X-C motif chemokine ligand 5)
- CXCL10 (C-X-C motif chemokine ligand 10)
- MAPK1 (mitogen-activated protein kinase 1)
- VEGFA (vascular endothelial growth factor A)
- CXCL1 (C-X-C motif chemokine ligand 1)
- HIF1A (hypoxia inducible factor 1 subunit alpha)
- CD36 (CD36 molecule (CD36 blood group))
- IL6 (interleukin 6)
- CCL2 (C-C motif chemokine ligand 2)
- CXCL8 (C-X-C motif chemokine ligand 8)
- PTGS2 (prostaglandin-endoperoxide synthase 2)
- MAPK3 (mitogen-activated protein kinase 3)
